# allantoin catabolic process

Organism: Xenopus tropicalis
Source: Gene Ontology annotations
Aspect: biological process
Evidence codes: IEA electronic annotation

The chemical reactions and pathways resulting in the breakdown of allantoin, (2,5-dioxo-4-imidazolidinyl)urea.

Genes annotated directly (2):
- XB5950266 (allantoinase, mitochondrial-like): acts upstream of or within, IEA
- allc (allantoicase): acts upstream of or within, IEA

Identifier: GO:0000256
Synonyms: allantoin assimilation; allantoin breakdown; allantoin catabolism; allantoin degradation
Parent terms: is a allantoin metabolic process; is a catabolic process
